GO term: positive regulation of mitotic cell cycle, embryonic
Species: Sus scrofa
Database: Gene Ontology annotations
Description: Any process that activates or increases the frequency, rate or extent of progression through the embryonic mitotic cell cycle.
Identifier: GO:0045977
Synonyms: positive regulation of embryonic mitotic cell cycle; positive regulation of embryonic mitotic cell cycle progression; positive regulation of progression through embryonic mitotic cell cycle; up regulation of mitotic cell cycle, embryonic; up-regulation of mitotic cell cycle, embryonic; upregulation of mitotic cell cycle, embryonic
Parent terms: is a regulation of mitotic cell cycle, embryonic; is a positive regulation of mitotic cell cycle
Regulates: positively regulates mitotic cell cycle, embryonic
Aspect: biological process
Evidence codes: IEA electronic annotation

Genes annotated directly (1):
- HES1 (hes family bHLH transcription factor 1): involved in, IEA
